Stiff-Person Syndrome
Homo sapiens, Enrichr library DisGeNET

Set type: genes associated with a disease
Resource: https://www.disgenet.org

Genes (16):
- AMPH (amphiphysin)
- ATXN3 (ataxin 3)
- EPHA3 (EPH receptor A3)
- GAD1 (glutamate decarboxylase 1)
- GAD2 (glutamate decarboxylase 2)
- GARS1 (glycyl-tRNA synthetase 1)
- GAS6 (growth arrest specific 6)
- GGTA1P
- GLRA1 (glycine receptor alpha 1)
- GLRB (glycine receptor beta)
- GP6 (glycoprotein VI platelet)
- GPHN (gephyrin)
- HLA-DQB1 (major histocompatibility complex, class II, DQ beta 1)
- NUDT10 (nudix hydrolase 10)
- SLC6A5 (solute carrier family 6 member 5)
- TRAK1 (trafficking kinesin protein 1)
